GAS6-AS1
Homo sapiens, Enrichr library lncHUB lncRNA Co-Expression

Set type: genes whose expression correlates most with the named gene across public RNA-seq samples
Resource: https://amp.pharm.mssm.edu/lnchub/

Genes (100):
- ABTB1 (ankyrin repeat and BTB domain containing 1)
- ACAP1 (ArfGAP with coiled-coil, ankyrin repeat and PH domains 1)
- ACCS (1-aminocyclopropane-1-carboxylate synthase homolog (inactive))
- ACSF3 (acyl-CoA synthetase family member 3)
- ANKMY1 (ankyrin repeat and MYND domain containing 1)
- ARGLU1 (arginine and glutamate rich 1)
- ARHGAP4 (Rho GTPase activating protein 4)
- ARHGEF1 (Rho guanine nucleotide exchange factor 1)
- ATG16L2 (autophagy related 16 like 2)
- C11orf21 (chromosome 11 open reading frame 21)
- CALCOCO1 (calcium binding and coiled-coil domain 1)
- CBFA2T3 (CBFA2/RUNX1 partner transcriptional co-repressor 3)
- CCDC200 (coiled-coil domain containing 200)
- CCDC27 (coiled-coil domain containing 27)
- CCDC3 (coiled-coil domain containing 3)
- CHRM4 (cholinergic receptor muscarinic 4)
- DENND3 (DENN domain containing 3)
- DNAH1 (dynein axonemal heavy chain 1)
- DNHD1 (dynein heavy chain domain 1)
- DOCK8 (dedicator of cytokinesis 8)
- ERCC5 (ERCC excision repair 5, endonuclease)
- ERICH1 (glutamate rich 1)
- FAM117A (family with sequence similarity 117 member A)
- FAM78A (family with sequence similarity 78 member A)
- FMNL1 (formin like 1)
- FNBP1 (formin binding protein 1)
- FOXN1 (forkhead box N1)
- GAB3 (GRB2 associated binding protein 3)
- GAS6 (growth arrest specific 6)
- GIPC3 (GIPC PDZ domain containing family member 3)
- GOLGA8K (golgin A8 family member K)
- GOLGA8N (golgin A8 family member N)
- GOLGA8O (golgin A8 family member O)
- GOLGA8Q (golgin A8 family member Q)
- GOLGA8R (golgin A8 family member R)
- GOLGA8T (golgin A8 family member T)
- HDAC7 (histone deacetylase 7)
- HEMK1 (HemK methyltransferase 1, mitochondrial release factors N(5)-glutamine)
- INPP5D (inositol polyphosphate-5-phosphatase D)
- KATNAL2 (katanin catalytic subunit A1 like 2)
- KCNC4 (potassium voltage-gated channel subfamily C member 4)
- LENG8 (leukocyte receptor cluster member 8)
- LRCH1 (leucine rich repeats and calponin homology domain containing 1)
- LRCH4 (leucine rich repeats and calponin homology domain containing 4)
- LRRK1 (leucine rich repeat kinase 1)
- LTBP3 (latent transforming growth factor beta binding protein 3)
- LY75 (lymphocyte antigen 75)
- MECP2 (methyl-CpG binding protein 2)
- MEIG1 (meiosis/spermiogenesis associated 1)
- MPHOSPH8 (M-phase phosphoprotein 8)
- MROH7 (maestro heat like repeat family member 7)
- MYO15B (myosin XVB)
- NBPF20 (NBPF member 20)
- NFKB1 (nuclear factor kappa B subunit 1)
- NKX2-4 (NK2 homeobox 4)
- NLRC3 (NLR family CARD domain containing 3)
- NPIPB5 (nuclear pore complex interacting protein family member B5)
- NTF4 (neurotrophin 4)
- OGT (O-linked N-acetylglucosamine (GlcNAc) transferase)
- PAX1 (paired box 1)
- PHEX (phosphate regulating endopeptidase X-linked)
- PIK3IP1 (phosphoinositide-3-kinase interacting protein 1)
- PLCB2 (phospholipase C beta 2)
- PLTP (phospholipid transfer protein)
- PNISR (PNN interacting serine and arginine rich protein)
- PRSS16 (serine protease 16)
- RAB37 (RAB37, member RAS oncogene family)
- RASGRP2 (RAS guanyl releasing protein 2)
- RBM33 (RNA binding motif protein 33)
- RGL4 (ral guanine nucleotide dissociation stimulator like 4)
- RNF44 (ring finger protein 44)
- RNPC3 (RNA binding region (RNP1, RRM) containing 3)
- RSRP1 (arginine and serine rich protein 1)
- SCN4B (sodium voltage-gated channel beta subunit 4)
- SEC31B (SEC31 homolog B, COPII component)
- SLC46A2 (solute carrier family 46 member 2)
- SPATA25 (spermatogenesis associated 25)
- SPDYE21 (speedy/RINGO cell cycle regulator family member E21)
- SPN (sialophorin)
- STARD9 (StAR related lipid transfer domain containing 9)
- STAT6 (signal transducer and activator of transcription 6)
- STING1 (stimulator of interferon response cGAMP interactor 1)
- SYK (spleen associated tyrosine kinase)
- TBATA (thymus, brain and testes associated)
- TBC1D2B (TBC1 domain family member 2B)
- TEX52 (testis expressed 52)
- TFDP3 (transcription factor Dp family member 3)
- TMC8 (transmembrane channel like 8)
- TMEM255B (transmembrane protein 255B)
- TRIM56 (tripartite motif containing 56)
- TRIM73 (tripartite motif containing 73)
- TSPAN32 (tetraspanin 32)
- TSSK3 (testis specific serine kinase 3)
- TSSK4 (testis specific serine kinase 4)
- TTC24 (tetratricopeptide repeat domain 24)
- TTLL3 (tubulin tyrosine ligase like 3)
- UBA7 (ubiquitin like modifier activating enzyme 7)
- USP20 (ubiquitin specific peptidase 20)
- WHAMM (WASP homolog associated with actin, golgi membranes and microtubules)
- ZNF169 (zinc finger protein 169)
